Organism: Homo sapiens
Source: MSigDB 2026.2.Hs, Human Phenotype Ontology

Members (6):
- ADGRG6 (adhesion G protein-coupled receptor G6)
- KIF26A (kinesin family member 26A)
- NUP88 (nucleoporin 88)
- TRIP11 (thyroid hormone receptor interactor 11)
- ZBTB42 (zinc finger and BTB domain containing 42)
- ZIC3 (Zic family zinc finger 3)

Gene list: HP_ABSENCE_OF_STOMACH_BUBBLE_ON_FETAL_SONOGRAPHY
Absence of stomach bubble on fetal sonography. By the 14th week of gestation it is nearly always possible to visualized the fluid-filled fetal stomach bubble on prenatal sonography. This term refers to the absence of a normal fetal stomach bubble on fetal ultrasonography performed at around 16 to 20 weeks' gestation. [https://orcid.org/0000-0002-0736-9199, PMID:20538709]
Exact source: HP:0010963
